Organism: Drosophila melanogaster
Source: Gene Ontology annotations
Aspect: biological process
Evidence codes: IEA electronic annotation

Genes annotated directly (2):
- CG14142 (uncharacterized protein): involved in, IEA
- CG7332 (uncharacterized protein): involved in, IEA

GO term: protein K48-linked deubiquitination
A protein deubiquitination process in which a K48-linked ubiquitin chain, i.e. a polymer of ubiquitin formed by linkages between lysine residues at position 48 of the ubiquitin monomers, is removed from a protein.
Identifier: GO:0071108
Parent terms: is a protein deubiquitination
